GO0031492 nucleosomal dna binding
Mus musculus, miEAA, miRWalk GO mature

microRNAs (1):
mmu-miR-196a-5p
